# flag leaf, leaf

Organism: Oryza sativa
Source: Plant Cell Marker DataBase
Tissue: leaf

Markers, bulk rna-seq evidence (17):
- OsWAK101
- Os02g0615300
- LOC4326086 (rust resistance kinase Lr10)
- LOC4341380 (probable LRR receptor-like serine/threonine-protein kinase At3g47570)
- LOC4336683 (putative cis-zeatin O-glucosyltransferase)
- LOC4352346 (uncharacterized LOC4352346)
- LOC4324653 (aluminum-activated malate transporter 9)
- LOC4342493 (uncharacterized LOC4342493)
- LOC4346670 (uncharacterized LOC4346670)
- Os07g0131100
- LOC4342731 (ent-cassadiene hydroxylase-like)
- LOC4350428 (tropinone reductase homolog At5g06060)
- LOC4348200 (UDP-glycosyltransferase 1)
- Os01g0543600
- LOC4326482 (2-oxoglutarate-dependent dioxygenase 11-like)
- LOC4324459 (uncharacterized LOC4324459)
- LOC4350583 (disease resistance protein BAK6)

Plant Ontology: PO:0020103
